Gene set: PMC2804071__F4
Species: Homo sapiens
Database: Harmonizome dataset PFOCR Pathway Figure Associations 2024
Description: Joubert syndrome: insights into brain development, cilium biology and complex disease (Pathway Figure Optical Character Recognition, )
Study: PMC2804071
Link: https://pfocr.wikipathways.org/figures/PMC2804071__F4.html
Set type: pathway
Association: protein-pathway associations extracted from figures in published literature
Measurement: association by literature curation

Genes (13):
ARL13B BBS1 BBS4 CC2D2A CEP290 CTNNB1 LEF1 NPHP1 NPHP4 PDGFRA RPGR RPGRIP1L SHH
